# GO0060042 retina morphogenesis in camera type eye

Organism: Homo sapiens
Source: miEAA, miRWalk GO mature

microRNAs (16):
hsa-miR-122-5p, hsa-miR-126-3p, hsa-miR-128-3p, hsa-miR-140-5p, hsa-miR-142-3p, hsa-miR-145-5p, hsa-miR-148b-3p, hsa-miR-181a-5p, hsa-miR-21-5p, hsa-miR-335-5p, hsa-miR-34a-5p, hsa-miR-34b-3p, hsa-miR-34c-5p, hsa-miR-429, hsa-miR-522-3p, hsa-miR-877-5p
